Transcription factor: SP100 (SP100 nuclear body protein)
Species: Homo sapiens
Database: TFLink, small-scale evidence

Targets (1):
- ETS1 (ETS proto-oncogene 1, transcription factor): inferred by curator [TRRUST]; PMID 29087512, 15247905
